Organism: Homo sapiens
Source: Harmonizome dataset PFOCR Pathway Figure Associations 2023
Set type: pathway

Genes (15):
RGS4, RGS2, RGS1, RGS13, RGS7, RGS8, RGS17, RGS18, NTAN1, RGS10, RGS6, RGS3, RGS11, ATE1, RGS5

Set: PMC2981398__F1
Role of the N-end rule pathway in RGS protein degradation (Pathway Figure Optical Character Recognition, )
Study: PMC2981398
Link: https://pfocr.wikipathways.org/figures/PMC2981398__F1.html
